lateral plasma membrane (GO:0016328)
Homo sapiens, miEAA, GO Annotations indirect mature

microRNAs (642):
hsa-miR-4761-3p, hsa-miR-375-3p, hsa-miR-769-3p, hsa-miR-4520-3p, hsa-miR-320c, hsa-miR-1825, hsa-miR-3714, hsa-miR-342-5p, hsa-miR-335-3p, hsa-miR-335-5p, hsa-miR-6832-5p, hsa-miR-6074, hsa-miR-744-3p, hsa-miR-5195-3p, hsa-miR-4765, hsa-miR-4740-3p, hsa-miR-5580-3p, hsa-miR-148a-3p, hsa-miR-29c-3p, hsa-miR-183-3p, hsa-miR-451b, hsa-miR-4436b-3p, hsa-miR-6501-5p, hsa-miR-3689d, hsa-miR-6799-3p,
hsa-miR-361-3p, hsa-miR-6810-5p, hsa-miR-345-5p, hsa-miR-376a-5p, hsa-miR-6805-5p, hsa-miR-548az-3p, hsa-miR-6856-3p, hsa-miR-4270, hsa-miR-3173-5p, hsa-miR-5582-5p, hsa-miR-3122, hsa-miR-3664-3p, hsa-miR-33b-5p, hsa-miR-561-3p, hsa-miR-16-5p, hsa-miR-4786-3p, hsa-miR-6722-3p, hsa-miR-188-5p, hsa-miR-1297, hsa-miR-3910, hsa-miR-4524a-3p, hsa-miR-1266-5p, hsa-miR-4469, hsa-miR-6509-3p, hsa-miR-7108-5p,
hsa-miR-6124, hsa-miR-4255, hsa-let-7b-5p, hsa-miR-127-5p, hsa-miR-23b-3p, hsa-miR-5787, hsa-miR-6848-5p, hsa-miR-7847-3p, hsa-miR-4789-5p, hsa-miR-1236-3p, hsa-miR-93-5p, hsa-miR-5010-3p, hsa-miR-4672, hsa-miR-33a-5p, hsa-miR-6737-5p, hsa-miR-5586-3p, hsa-miR-204-3p, hsa-miR-380-5p, hsa-miR-887-5p, hsa-miR-302e, hsa-miR-510-5p, hsa-miR-367-5p, hsa-miR-6892-3p, hsa-miR-5697, hsa-miR-134-5p,
hsa-miR-19b-2-5p, hsa-miR-7843-5p, hsa-miR-4755-3p, hsa-miR-5587-3p, hsa-miR-17-3p, hsa-miR-6130, hsa-miR-4795-5p, hsa-miR-374b-5p, hsa-miR-4537, hsa-miR-34c-3p, hsa-miR-363-5p, hsa-miR-3156-5p, hsa-miR-3688-3p, hsa-miR-3074-5p, hsa-miR-3672, hsa-miR-6747-3p, hsa-miR-6870-5p, hsa-miR-6812-5p, hsa-miR-6747-5p, hsa-miR-411-5p, hsa-let-7c-5p, hsa-miR-30b-3p, hsa-miR-5006-3p, hsa-miR-6783-3p, hsa-miR-4735-5p,
hsa-miR-5584-5p, hsa-miR-4722-5p, hsa-miR-1202, hsa-miR-3183, hsa-miR-6828-5p, hsa-miR-3149, hsa-miR-4503, hsa-miR-670-3p, hsa-miR-3680-3p, hsa-miR-373-3p, hsa-miR-216b-3p, hsa-miR-4438, hsa-miR-98-5p, hsa-miR-30e-3p, hsa-miR-216a-3p, hsa-miR-4294, hsa-miR-6727-3p, hsa-miR-221-3p, hsa-miR-6751-3p, hsa-miR-125b-5p, hsa-miR-4505, hsa-miR-371a-5p, hsa-miR-223-5p, hsa-miR-3152-3p, hsa-miR-4441,
hsa-miR-421, hsa-miR-6836-5p, hsa-miR-302a-5p, hsa-miR-548o-3p, hsa-miR-362-3p, hsa-miR-1250-5p, hsa-miR-567, hsa-miR-1323, hsa-miR-3162-3p, hsa-miR-663a, hsa-miR-6515-3p, hsa-miR-6780a-5p, hsa-miR-6754-5p, hsa-miR-603, hsa-miR-455-3p, hsa-miR-665, hsa-miR-548j-3p, hsa-miR-875-5p, hsa-miR-4313, hsa-miR-550a-3-5p, hsa-miR-8088, hsa-miR-5006-5p, hsa-miR-7843-3p, hsa-miR-7162-5p, hsa-miR-3685,
hsa-miR-548e-3p, hsa-miR-520h, hsa-miR-548ae-3p, hsa-miR-616-5p, hsa-miR-302a-3p, hsa-miR-6851-5p, hsa-miR-149-5p, hsa-miR-339-5p, hsa-miR-181a-5p, hsa-miR-3150a-3p, hsa-miR-466, hsa-miR-7162-3p, hsa-miR-31-5p, hsa-miR-7155-3p, hsa-miR-935, hsa-miR-6761-5p, hsa-miR-888-5p, hsa-miR-3178, hsa-miR-891a-3p, hsa-miR-4649-3p, hsa-miR-3170, hsa-miR-19b-1-5p, hsa-miR-4646-5p, hsa-miR-6730-5p, hsa-miR-4784,
hsa-miR-4690-5p, hsa-miR-4274, hsa-miR-382-5p, hsa-miR-6819-5p, hsa-miR-6808-5p, hsa-miR-4518, hsa-miR-196a-5p, hsa-miR-203a-3p, hsa-miR-3616-3p, hsa-miR-450a-1-3p, hsa-miR-6893-5p, hsa-miR-7111-5p, hsa-miR-1199-5p, hsa-miR-214-3p, hsa-miR-4445-3p, hsa-miR-34a-3p, hsa-miR-7151-5p, hsa-let-7e-5p, hsa-miR-4693-3p, hsa-miR-5007-3p, hsa-miR-3913-5p, hsa-miR-6879-5p, hsa-miR-6792-5p, hsa-miR-26a-5p, hsa-miR-193b-3p,
hsa-miR-485-5p, hsa-miR-4651, hsa-miR-383-3p, hsa-miR-6811-3p, hsa-miR-4451, hsa-miR-30c-2-3p, hsa-miR-656-3p, hsa-miR-877-3p, hsa-miR-8068, hsa-miR-122-5p, hsa-miR-6864-3p, hsa-miR-885-5p, hsa-miR-6890-5p, hsa-miR-197-3p, hsa-miR-548x-3p, hsa-miR-6746-5p, hsa-miR-18a-5p, hsa-miR-145-5p, hsa-miR-655-5p, hsa-miR-340-5p, hsa-miR-6132, hsa-miR-1277-5p, hsa-miR-532-3p, hsa-miR-302d-3p, hsa-miR-765,
hsa-miR-6867-5p, hsa-miR-6849-3p, hsa-miR-150-3p, hsa-miR-7973, hsa-miR-297, hsa-miR-520e-3p, hsa-miR-607, hsa-miR-1247-3p, hsa-miR-181a-2-3p, hsa-miR-4271, hsa-miR-181b-5p, hsa-miR-1245a, hsa-miR-4463, hsa-miR-200a-5p, hsa-miR-4731-5p, hsa-miR-3192-5p, hsa-miR-4314, hsa-miR-5196-5p, hsa-miR-6809-5p, hsa-miR-9500, hsa-miR-29b-3p, hsa-miR-372-5p, hsa-miR-4534, hsa-miR-146a-3p, hsa-miR-624-3p,
hsa-miR-3978, hsa-miR-1909-3p, hsa-miR-6887-5p, hsa-miR-563, hsa-miR-7106-5p, hsa-miR-548a-3p, hsa-miR-6738-5p, hsa-miR-6735-5p, hsa-miR-2113, hsa-miR-200c-5p, hsa-miR-7515, hsa-miR-218-5p, hsa-miR-6514-3p, hsa-miR-34c-5p, hsa-miR-135a-5p, hsa-miR-331-3p, hsa-miR-4444, hsa-miR-4465, hsa-miR-3941, hsa-miR-425-5p, hsa-miR-135b-5p, hsa-miR-6780b-5p, hsa-miR-6827-5p, hsa-miR-376a-3p, hsa-miR-4725-3p,
hsa-miR-543, hsa-miR-6752-3p, hsa-miR-3138, hsa-miR-3689a-3p, hsa-miR-3148, hsa-miR-204-5p, hsa-miR-181a-3p, hsa-miR-519b-3p, hsa-miR-320a-3p, hsa-miR-744-5p, hsa-miR-505-5p, hsa-miR-514b-3p, hsa-miR-30a-3p, hsa-miR-329-3p, hsa-miR-1287-5p, hsa-miR-8060, hsa-miR-6823-5p, hsa-miR-150-5p, hsa-miR-6783-5p, hsa-miR-302b-3p, hsa-miR-5698, hsa-miR-4716-3p, hsa-miR-5588-3p, hsa-miR-6804-5p, hsa-miR-608,
hsa-miR-25-3p, hsa-miR-374a-5p, hsa-miR-4687-5p, hsa-miR-548ar-3p, hsa-miR-4746-3p, hsa-miR-4719, hsa-miR-1321, hsa-miR-3135a, hsa-miR-3972, hsa-miR-7154-5p, hsa-miR-1273h-5p, hsa-miR-125b-1-3p, hsa-miR-186-5p, hsa-miR-548ah-3p, hsa-miR-4775, hsa-miR-4519, hsa-miR-4653-3p, hsa-miR-4661-3p, hsa-miR-5681a, hsa-miR-6768-5p, hsa-miR-503-5p, hsa-miR-384, hsa-miR-199a-5p, hsa-miR-137-3p, hsa-miR-516a-3p,
hsa-miR-24-3p, hsa-miR-6855-5p, hsa-miR-19a-5p, hsa-miR-1305, hsa-miR-3689c, hsa-miR-1276, hsa-miR-615-3p, hsa-miR-6499-5p, hsa-miR-6499-3p, hsa-miR-873-3p, hsa-miR-506-3p, hsa-miR-18a-3p, hsa-miR-3160-5p, hsa-miR-4723-3p, hsa-miR-520d-5p, hsa-miR-892c-5p, hsa-miR-3663-3p, hsa-miR-7-5p, hsa-miR-3689b-3p, hsa-miR-4528, hsa-miR-7154-3p, hsa-miR-4667-3p, hsa-miR-330-5p, hsa-miR-7160-3p, hsa-miR-1279,
hsa-miR-6133, hsa-miR-26b-5p, hsa-miR-544a, hsa-miR-190a-3p, hsa-miR-7977, hsa-miR-17-5p, hsa-miR-6846-5p, hsa-miR-5011-5p, hsa-miR-3681-3p, hsa-miR-6818-5p, hsa-miR-4722-3p, hsa-miR-122b-5p, hsa-miR-6779-5p, hsa-miR-941, hsa-miR-4664-5p, hsa-miR-4733-5p, hsa-miR-564, hsa-miR-1470, hsa-miR-6872-3p, hsa-miR-1295a, hsa-miR-215-5p, hsa-miR-1289, hsa-miR-552-5p, hsa-miR-7160-5p, hsa-miR-1301-3p,
hsa-miR-513a-5p, hsa-miR-4635, hsa-miR-4478, hsa-miR-3180-5p, hsa-miR-8071, hsa-miR-598-5p, hsa-miR-4641, hsa-miR-4423-5p, hsa-miR-328-5p, hsa-miR-6886-5p, hsa-miR-6894-5p, hsa-miR-6745, hsa-miR-155-3p, hsa-miR-6824-5p, hsa-miR-936, hsa-miR-21-5p, hsa-miR-939-5p, hsa-miR-5003-3p, hsa-miR-3973, hsa-miR-5100, hsa-miR-214-5p, hsa-miR-524-5p, hsa-miR-484, hsa-miR-155-5p, hsa-miR-4723-5p,
hsa-miR-29a-3p, hsa-miR-33a-3p, hsa-miR-3942-3p, hsa-miR-4489, hsa-miR-4760-3p, hsa-miR-3659, hsa-miR-142-3p, hsa-miR-7158-3p, hsa-miR-4739, hsa-miR-4284, hsa-miR-3936, hsa-miR-4756-5p, hsa-miR-195-5p, hsa-miR-8485, hsa-miR-6504-3p, hsa-miR-940, hsa-miR-1343-5p, hsa-miR-92a-3p, hsa-miR-2114-5p, hsa-miR-6774-5p, hsa-miR-573, hsa-miR-4632-5p, hsa-miR-6815-3p, hsa-miR-7849-3p, hsa-miR-6129,
hsa-miR-3198, hsa-miR-4747-5p, hsa-miR-6753-5p, hsa-miR-8087, hsa-miR-520b-3p, hsa-miR-3150b-3p, hsa-miR-3929, hsa-miR-576-5p, hsa-miR-6852-5p, hsa-miR-519a-3p, hsa-miR-34b-5p, hsa-miR-4710, hsa-miR-4446-5p, hsa-miR-3924, hsa-miR-4779, hsa-miR-516b-3p, hsa-miR-1972, hsa-miR-6742-3p, hsa-miR-6513-3p, hsa-miR-4728-5p, hsa-miR-4275, hsa-miR-211-3p, hsa-miR-4510, hsa-miR-19a-3p, hsa-miR-5190,
hsa-miR-939-3p, hsa-miR-6807-5p, hsa-miR-574-5p, hsa-miR-5693, hsa-miR-5002-3p, hsa-miR-506-5p, hsa-miR-6771-5p, hsa-miR-7151-3p, hsa-miR-8076, hsa-miR-9-3p, hsa-miR-2052, hsa-miR-6763-5p, hsa-miR-548am-3p, hsa-miR-20a-5p, hsa-miR-582-3p, hsa-miR-101-3p, hsa-miR-514a-3p, hsa-miR-296-3p, hsa-miR-3616-5p, hsa-miR-6792-3p, hsa-miR-4755-5p, hsa-miR-30d-5p, hsa-miR-10a-5p, hsa-miR-3613-3p, hsa-miR-6825-5p,
hsa-miR-548al, hsa-miR-5008-5p, hsa-miR-1343-3p, hsa-miR-6795-5p, hsa-miR-200a-3p, hsa-miR-671-5p, hsa-miR-92a-1-5p, hsa-miR-2110, hsa-miR-3692-5p, hsa-miR-6506-5p, hsa-miR-190a-5p, hsa-miR-27a-3p, hsa-miR-4721, hsa-miR-203b-3p, hsa-miR-5690, hsa-miR-199b-5p, hsa-miR-6079, hsa-miR-7155-5p, hsa-miR-660-3p, hsa-miR-30c-5p, hsa-miR-4694-3p, hsa-miR-377-5p, hsa-miR-639, hsa-miR-5582-3p, hsa-miR-3144-3p,
hsa-miR-519c-3p, hsa-miR-30c-1-3p, hsa-miR-500a-5p, hsa-miR-130b-3p, hsa-miR-6775-3p, hsa-miR-570-3p, hsa-miR-4324, hsa-miR-520d-3p, hsa-miR-4309, hsa-miR-6814-5p, hsa-miR-6793-3p, hsa-miR-6086, hsa-miR-548e-5p, hsa-miR-548l, hsa-miR-4425, hsa-miR-3175, hsa-miR-2276-5p, hsa-miR-550a-5p, hsa-miR-6794-5p, hsa-miR-93-3p, hsa-miR-6767-3p, hsa-miR-6880-5p, hsa-miR-9-5p, hsa-miR-4668-5p, hsa-miR-4768-3p,
hsa-miR-3202, hsa-miR-548aj-3p, hsa-miR-224-5p, hsa-miR-590-3p, hsa-miR-379-5p, hsa-miR-766-5p, hsa-let-7a-5p, hsa-miR-372-3p, hsa-miR-376a-2-5p, hsa-miR-6769b-3p, hsa-miR-6785-5p, hsa-miR-605-5p, hsa-miR-520c-3p, hsa-miR-4780, hsa-miR-138-5p, hsa-miR-5002-5p, hsa-miR-6799-5p, hsa-miR-373-5p, hsa-miR-6127, hsa-miR-1226-5p, hsa-miR-4766-5p, hsa-miR-3529-5p, hsa-miR-5691, hsa-miR-5589-5p, hsa-miR-8079,
hsa-miR-147a, hsa-miR-874-5p, hsa-miR-520a-3p, hsa-miR-6788-5p, hsa-miR-6805-3p, hsa-miR-4424, hsa-miR-5702, hsa-miR-488-3p, hsa-miR-8062, hsa-miR-370-3p, hsa-miR-124-3p, hsa-miR-1238-3p, hsa-miR-149-3p, hsa-miR-4650-3p, hsa-miR-302c-5p, hsa-miR-6857-5p, hsa-miR-2115-5p, hsa-miR-1226-3p, hsa-miR-6505-5p, hsa-miR-5194, hsa-miR-186-3p, hsa-miR-3117-5p, hsa-miR-371b-5p, hsa-miR-5192, hsa-miR-520g-3p,
hsa-miR-7109-3p, hsa-miR-103a-3p, hsa-miR-924, hsa-miR-7850-5p, hsa-miR-890, hsa-miR-3928-3p, hsa-miR-4743-5p, hsa-miR-619-5p, hsa-miR-501-5p, hsa-miR-1911-3p, hsa-miR-450a-2-3p, hsa-miR-302c-3p, hsa-miR-3677-5p, hsa-miR-222-3p, hsa-miR-30d-3p, hsa-miR-106a-5p, hsa-miR-125a-5p, hsa-miR-1-3p, hsa-miR-6749-3p, hsa-miR-99a-5p, hsa-miR-6884-5p, hsa-miR-3688-5p, hsa-miR-193b-5p, hsa-miR-106b-5p, hsa-miR-1827,
hsa-miR-7113-3p, hsa-miR-1178-3p, hsa-miR-885-3p, hsa-miR-5193, hsa-miR-23a-3p, hsa-miR-4307, hsa-miR-129-5p, hsa-miR-192-5p, hsa-miR-128-3p, hsa-miR-548f-3p, hsa-miR-1267, hsa-miR-511-3p, hsa-miR-378a-3p, hsa-miR-432-5p, hsa-miR-642a-5p, hsa-miR-3179, hsa-miR-4455, hsa-miR-3194-3p, hsa-miR-34a-5p, hsa-miR-30a-5p, hsa-miR-4474-3p, hsa-miR-6134, hsa-miR-6866-3p, hsa-miR-6883-5p, hsa-miR-1291,
hsa-miR-324-5p, hsa-miR-548m, hsa-miR-512-5p, hsa-miR-3124-3p, hsa-miR-431-5p, hsa-miR-326, hsa-miR-3135b, hsa-miR-210-3p, hsa-miR-651-3p, hsa-miR-548aq-3p, hsa-miR-27b-3p, hsa-miR-6513-5p, hsa-miR-4691-5p, hsa-miR-1271-3p, hsa-miR-514a-5p, hsa-miR-8055, hsa-miR-1914-3p
